Relations of Homo sapiens TENT5D in curated interaction databases, through Pathway Commons

TENT5D interacts with ARID5A (IntAct/BioGRID) [PMID 32296183]; C10orf55 (IntAct/BioGRID) [PMID 32296183]; C1orf94 (IntAct/BioGRID) [PMID 25416956]; CAPRIN1 (BioGRID) [PMID 35271311]; DYDC2 (IntAct/BioGRID) [PMID 32296183]; EIF2S3 (BioGRID) [PMID 35271311]; EPHA3 (IntAct/BioGRID) [PMID 35384245]; FBXO7 (BioGRID) [PMID 27503909]; HEY1 (IntAct/BioGRID) [PMID 32296183]; KRTAP11-1 (IntAct/BioGRID) [PMID 32296183]; KRTAP19-2 (IntAct/BioGRID) [PMID 32296183]; KRTAP6-2 (IntAct/BioGRID) [PMID 32296183]; MSX2 (IntAct/BioGRID) [PMID 32296183]; PABPC3 (IntAct/BioGRID) [PMID 32296183]; PLEKHG4 (IntAct/BioGRID) [PMID 32296183]; PTPN3 (IntAct/BioGRID) [PMID 32296183]; RASSF3 (IntAct/BioGRID) [PMID 32296183]; RHOXF2 (IntAct/BioGRID/HPRD) [PMID 16189514]; RPL4 (BioGRID) [PMID 35271311].